Organism: Homo sapiens
Source: miEAA, miRPathDB GO Biological process mature

microRNAs (6):
hsa-let-7g-3p, hsa-miR-106a-5p, hsa-miR-4273, hsa-miR-495-3p, hsa-miR-5688, hsa-miR-7156-5p

microRNA set: copper ion homeostasis
